Organism: Homo sapiens
Source: MSigDB 2026.2.Hs, GO biological process

Members (17):
- GSK3B (glycogen synthase kinase 3 beta)
- BMP5 (bone morphogenetic protein 5)
- DLL1 (delta like canonical Notch ligand 1)
- BMAL1 (basic helix-loop-helix ARNT like 1)
- PDPK1 (3-phosphoinositide dependent protein kinase 1)
- AKT1 (AKT serine/threonine kinase 1)
- MIR541 (microRNA 541)
- CDK6 (cyclin dependent kinase 6)
- NKX6-1 (NK6 homeobox 1)
- RHEB (Ras homolog, mTORC1 binding)
- GSK3A (glycogen synthase kinase 3 alpha)
- BMP6 (bone morphogenetic protein 6)
- CLOCK (clock circadian regulator)
- CDH2 (cadherin 2)
- RFX3 (regulatory factor X3)
- BMP4 (bone morphogenetic protein 4)
- BAD (BCL2 associated agonist of cell death)

Set: GOBP_TYPE_B_PANCREATIC_CELL_DEVELOPMENT
type B pancreatic cell development
Exact source: GO:0003323
